Organism: Homo sapiens
Source: Probes & Drugs

Targets (5):
- MAPK14 (mitogen-activated protein kinase 14): biochemical pActivity 9.0
- KDR (kinase insert domain receptor): biochemical pActivity 5.57
- LYN (LYN proto-oncogene, Src family tyrosine kinase): biochemical pActivity 6.02
- KIT (KIT proto-oncogene, receptor tyrosine kinase): biochemical pActivity 5.97
- MAPK9 (mitogen-activated protein kinase 9): biochemical pActivity 5.11

Compound: PD083439
